Compound: Fentin acetate
Species: Homo sapiens
Database: DSigDB
Evidence: PubChem bioassay activity

Targets (7):
- AR (androgen receptor): Ratio Potency (uM) 0.0374263 uM; Potency 1.7229 uM; Ratio Potency (uM) 24.5382 uM
- ATAD5 (ATPase family AAA domain containing 5): Potency 0.281 uM; Potency 1.4083 uM; Potency 1.5802 uM; Potency 1.9893 uM
- HSPB1 (heat shock protein family B (small) member 1): Ratio Potency (uM) 40.412 uM
- KAT2A (lysine acetyltransferase 2A): Potency 4.4668 uM
- PPARD (peroxisome proliferator activated receptor delta)
- PPARG (peroxisome proliferator activated receptor gamma): Ratio Potency (uM) 15.4826 uM
- VDR (vitamin D receptor): Potency 2.2387 uM
